# Skin Lesions MP:0001212

Organism: Mus musculus
Source: Enrichr library MGI Mammalian Phenotype Level 4 2024
Set type: genes associated with a phenotype
Resource: http://www.informatics.jax.org/

Genes (66):
Hoxb8, Sting1, Tuft1, Sharpin, TP63, Prdm8, Mta2, Foxp3, Ifne, Ntrk1, Dsg3, Pik3cg, Fn1, Dgat1, Ebp, Ctse, Grhl3, Chuk, Ncf1, Il1rn, Cebpb, Bhlhe22, Slc11a2, Stat6, Krt16,
Nfkbiz, Dsc1, Mims2, B4galt1, Pkp1, Gnas, Twist2, Trex1, Ahr, Slc30a4, Apoe, Col3a1, Spink5, Cidea, Abca12, Card14, Ctsl, Scn11a, Col17a1, Fas, Trp53, Tnf, Irf2, Aebp1, Porcn,
Ptpn6, Recql4, Gsdma, Plec, Ppp2r5a, Hr, Slitrk5, Shank3, Ptch2, Grn, Ppm1d, Lum, Mecp2, Jak1, Fes, Dlgap3
